# acetylcholine catabolic process

Organism: Gallus gallus
Source: Gene Ontology annotations
Aspect: biological process
Evidence codes: IBA biological aspect of ancestor; IEA electronic annotation

The chemical reactions and pathways resulting in the breakdown of acetylcholine, the acetic acid ester of the organic base choline.

Genes annotated directly (2):
- A0A8V0X5B8: involved in, IBA; IEA
- ACHE (acetylcholinesterase (Cartwright blood group)): involved in, IBA

Identifier: GO:0006581
Synonyms: acetylcholine breakdown; acetylcholine catabolism; acetylcholine degradation
Parent terms: is a acetylcholine metabolic process; is a catabolic process
